Organism: Homo sapiens
Source: Alliance of Genome Resources disease annotations
Evidence codes: IAGP association of genotype and phenotype; IEA electronic annotation

Associated genes (2):
- PRPH2 (peripherin 2): implicated, IAGP | implicated via orthology, IEA based on Prph2 (Mmu)
- ROM1 (retinal outer segment membrane protein 1): implicated, IAGP

Disease: retinitis pigmentosa 7
A retinitis pigmentosa that has material basis in mutation in the PRPH2 gene on chromosome 6p21.
Identifier: DOID:0110383
Synonyms: retinitis pigmentosa 7, digenic; retinitis pigmentosa 7 with Bull's-eye maculopathy; ROM1-RELATED CONDITION; RP7
Parent terms: is a autosomal dominant disease; is a autosomal recessive disease; is a digenic disease; is a retinitis pigmentosa; is a Leber congenital amaurosis
